Organism: Drosophila melanogaster
Source: Alliance of Genome Resources curated wild-type expression

Genes expressed here (1):
- dsx (doublesex): (adult stage, in situ reporter) PMID:20454565; (adult stage, in situ reporter) PMID:24991959

Structure: adult subesophageal lateral glial cell
Doublesex-expressing glial cell found in the lateral part of the subesophageal ganglion (gnathal ganglion). This cell originally appears in the ventrolateral optic cleft of the pupa, but is later found in a scattered distribution consistent with the migratory nature of glia in the CNS (Robinett et al., 2010).
Identifier: FBbt:00047356
Synonyms: SLG
Parent terms: is a adult CNS glial cell; part of adult gnathal ganglion
